# vesicle localization

Organism: Mus musculus
Source: Gene Ontology annotations
Aspect: biological process
Evidence codes: IEA electronic annotation; IMP mutant phenotype; ISO sequence orthology; ISS sequence or structural similarity

Any process in which a vesicle or vesicles are transported to, and/or maintained in, a specific location.

Genes annotated directly (2):
- Myo1a (myosin IA): involved in, ISS; IEA; ISO
- Tpgs1 (tubulin polyglutamylase complex subunit 1): acts upstream of or within, IMP PMID:17360631

Further genes annotated to more specific terms (134):
- Unc13a (unc-13 homolog A)
- F8a (factor 8-associated gene A)
- Mlph (melanophilin)
- Ikbkg (inhibitor of kappaB kinase gamma)
- Kif1c (kinesin family member 1C)
- Tor1a (torsin family 1, member A (torsin A))
- Bloc1s1 (biogenesis of lysosomal organelles complex-1, subunit 1)
- Bloc1s3 (biogenesis of lysosomal organelles complex-1, subunit 3)
- Ap3s2 (adaptor-related protein complex 3, sigma 2 subunit)
- Dnm2 (dynamin 2)
- Dctn2 (dynactin 2)
- Bloc1s2 (biogenesis of lysosomal organelles complex-1, subunit 2)
- Map2k1 (mitogen-activated protein kinase kinase 1)
- Syn3 (synapsin III)
- Dync1i1 (dynein cytoplasmic 1 intermediate chain 1)
- Btbd8 (BTB domain containing 8)
- Lin7a (lin-7 homolog A, crumbs cell polarity complex component)
- Snapin (SNAP-associated protein)
- Scrib (scribbled planar cell polarity)
- Kif28 (kinesin family member 28)
- Bicdl1 (BICD family like cargo adaptor 1)
- Stxbp1 (syntaxin binding protein 1)
- Nde1 (nudE neurodevelopment protein 1)
- Cdk5 (cyclin dependent kinase 5)
- Shroom2 (shroom family member 2)
- Sybu (syntabulin (syntaxin-interacting))
- Rab1a (RAB1A, member RAS oncogene family)
- Limk2 (LIM domain kinase 2)
- Steap3 (STEAP family member 3)
- Rab11b (RAB11B, member RAS oncogene family)
- Tanc2 (tetratricopeptide repeat, ankyrin repeat and coiled-coil containing 2)
- Cadps2 (Ca2+-dependent activator protein for secretion 2)
- Syt10 (synaptotagmin X)
- Lin7c (lin-7 homolog C, crumbs cell polarity complex component)
- Kif1b (kinesin family member 1B)
- Rasgrp1 (RAS guanyl releasing protein 1)
- Kifc1 (kinesin family member C1)
- Hap1 (huntingtin-associated protein 1)
- Dctn1 (dynactin 1)
- Tmem230 (transmembrane protein 230)
- Rims1 (regulating synaptic membrane exocytosis 1)
- Mylk2 (myosin, light polypeptide kinase 2, skeletal muscle)
- Pclo (piccolo (presynaptic cytomatrix protein))
- Pik3cg (phosphatidylinositol-4,5-bisphosphate 3-kinase catalytic subunit gamma)
- Syt11 (synaptotagmin XI)
- Wasl (WASP like actin nucleation promoting factor)
- Vamp7 (vesicle-associated membrane protein 7)
- Lin7b (lin-7 homolog B, crumbs cell polarity complex component)
- Madd (MAP-kinase activating death domain)
- Tcirg1 (T cell, immune regulator 1, ATPase, H+ transporting, lysosomal V0 protein A3)
- Gpr143 (G protein-coupled receptor 143)
- Kif13b (kinesin family member 13B)
- Ap1s2 (adaptor-related protein complex 1, sigma 2 subunit)
- Rab27a (RAB27A, member RAS oncogene family)
- Ap3m2 (adaptor-related protein complex 3, mu 2 subunit)
- Bicdl2 (BICD family like cargo adaptor 2)
- Rab17 (RAB17, member RAS oncogene family)
- Ap3s1 (adaptor-related protein complex 3, sigma 1 subunit)
- Vps33b (vacuolar protein sorting 33B)
- Ap3b1 (adaptor-related protein complex 3, beta 1 subunit)
- Unc13d (unc-13 homolog D)
- Nrxn1 (neurexin I)
- Myo5a (myosin VA)
- Snap25 (synaptosomal-associated protein 25)
- Fyco1 (FYVE and coiled-coil domain containing 1)
- Ppfia2 (protein tyrosine phosphatase, receptor type, f polypeptide (PTPRF), interacting protein (liprin), alpha 2)
- Mreg (melanoregulin)
- Dnm3 (dynamin 3)
- Bsn (bassoon)
- Kif5a (kinesin family member 5A)
- Vps33a (VPS33A CORVET/HOPS core subunit)
- Cdh2 (cadherin 2)
- Ccdc186 (coiled-coil domain containing 186)
- Kifc2 (kinesin family member C2)
- Kif5c (kinesin family member 5C)
- Rab11a (RAB11A, member RAS oncogene family)
- Snca (synuclein, alpha)
- Pdzd11 (PDZ domain containing 11)
- Bloc1s5 (biogenesis of lysosomal organelles complex-1, subunit 5, muted)
- Tesk1 (testis specific protein kinase 1)
- Dtnbp1 (dystrobrevin binding protein 1)
- Rab7 (RAB7, member RAS oncogene family)
- Fgfr2 (fibroblast growth factor receptor 2)
- a (nonagouti)
- Bloc1s4 (biogenesis of lysosomal organelles complex-1, subunit 4, cappuccino)
- Kif1a (kinesin family member 1A)
- Dpysl2 (dihydropyrimidinase-like 2)
- Nlgn1 (neuroligin 1)
- Ap1g1 (adaptor protein complex AP-1, gamma 1 subunit)
- Ctnnb1 (catenin beta 1)
- Kif16b (kinesin family member 16B)
- Fnbp1l (formin binding protein 1-like)
- Kif13a (kinesin family member 13A)
- Htt (huntingtin)
- Myo5c (myosin VC)
- Myo1c (myosin IC)
- Uso1 (USO1 vesicle docking factor)
- Syndig1 (synapse differentiation inducing 1)
- Actn4 (actinin alpha 4)
- Prkcz (protein kinase C, zeta)
- Arf1 (ARF GTPase 1)
- Ndel1 (nudE neurodevelopment protein 1 like 1)
- Ap3d1 (adaptor-related protein complex 3, delta 1 subunit)
- Myo7a (myosin VIIA)
- Trak1 (trafficking protein, kinesin binding 1)
- Tcf7l2 (transcription factor 7 like 2, T cell specific, HMG box)
- Cadps (Ca2+-dependent secretion activator)
- Spg11 (SPG11, spatacsin vesicle trafficking associated)
- Syn1 (synapsin I)
- Myrip (myosin VIIA and Rab interacting protein)
- Kif5b (kinesin family member 5B)
- Cops5 (COP9 signalosome subunit 5)
- Stxbp2 (syntaxin binding protein 2)
- Cln3 (CLN3 lysosomal/endosomal transmembrane protein, battenin)
- Syt4 (synaptotagmin IV)
- Syn2 (synapsin II)
- Ap3b2 (adaptor-related protein complex 3, beta 2 subunit)
- Itga4 (integrin alpha 4)
- Trim46 (tripartite motif-containing 46)
- Syt6 (synaptotagmin VI)
- Tsg101 (tumor susceptibility gene 101)
- Unc13c (unc-13 homolog C)
- Synj1 (synaptojanin 1)
- Psen1 (presenilin 1)
- Rab3a (RAB3A, member RAS oncogene family)
- Dnm1 (dynamin 1)
- Bloc1s6 (biogenesis of lysosomal organelles complex-1, subunit 6, pallidin)
- Ctbp1 (C-terminal binding protein 1)
- Opn3 (opsin 3)
- Pafah1b1 (platelet-activating factor acetylhydrolase, isoform 1b, subunit 1)
- Stxbp3 (syntaxin binding protein 3)
- Rab3gap1 (RAB3 GTPase activating protein subunit 1)
- Ap3m1 (adaptor-related protein complex 3, mu 1 subunit)
- Unc13b (unc-13 homolog B)

Identifier: GO:0051648
Synonyms: cytoplasmic vesicle localization; establishment and maintenance of vesicle localization; vesicle localisation
Parent terms: is a organelle localization
Child terms with annotated genes: secretory granule localization (28); establishment of vesicle localization (117); pigment granule localization (21); synaptic vesicle localization (60)
